thiamine pyrophosphate binding
Gallus gallus, Gene Ontology annotations

Binding to thiamine pyrophosphate, the diphosphoric ester of thiamine. Acts as a coenzyme of several (de)carboxylases, transketolases, and alpha-oxoacid dehydrogenases.

Identifier: GO:0030976
Synonyms: aneurine pyrophosphate binding; cocarboxylase binding; diphosphothiamin binding; thiamin pyrophosphate binding; TPP binding
Parent terms: is a vitamin binding; is a anion binding; is a cation binding; is a quaternary ammonium group binding; is a heterocyclic compound binding; is a sulfur compound binding
Aspect: molecular function
Evidence codes: IBA biological aspect of ancestor; IEA electronic annotation

Genes annotated directly (2):
- HACL1 (2-hydroxyacyl-CoA lyase 1): enables, IEA; IBA
- TKT (transketolase): enables, IBA

Genes annotated directly: enables, IEA (5):
OGDHL, OGDH, HYDIN, ILVBL, DHTKD1
